cellular response to retinoic acid (GO:0071300)
Rattus norvegicus, miEAA, GO Annotations indirect mature

microRNAs (14):
- rno-let-7a-5p
- rno-miR-101a-3p
- rno-miR-27a-3p
- rno-miR-27a-5p
- rno-miR-190a-5p
- rno-miR-27b-3p
- rno-miR-18a-5p
- rno-miR-181a-5p
- rno-miR-146a-5p
- rno-miR-181c-5p
- rno-miR-199a-5p
- rno-miR-146b-5p
- rno-miR-135a-5p
- rno-miR-29b-3p
